Organism: Bos taurus
Source: Gene Ontology annotations
Aspect: biological process
Evidence codes: IBA biological aspect of ancestor; IEA electronic annotation; ISS sequence or structural similarity

Genes annotated directly (3):
- MRPL18 (mitochondrial ribosomal protein L18): involved in, ISS; IBA
- PNPT1 (polyribonucleotide nucleotidyltransferase 1): involved in, IEA
- TST (thiosulfate sulfurtransferase): involved in, ISS

GO term: rRNA import into mitochondrion
The process in which a rRNA, ribosomal ribonucleic acid, transported from the cytosol into the mitochondrial matrix.
Identifier: GO:0035928
Parent terms: is a RNA import into mitochondrion; is a rRNA transport
